photoreceptor outer segment (GO:0001750)
Homo sapiens, miEAA, GO Annotations indirect mature

microRNAs (301):
hsa-let-7a-2-3p, hsa-let-7a-5p, hsa-let-7b-5p, hsa-let-7c-3p, hsa-let-7c-5p, hsa-let-7d-5p, hsa-let-7e-5p, hsa-let-7f-5p, hsa-let-7g-3p, hsa-let-7g-5p, hsa-let-7i-5p, hsa-miR-1-3p, hsa-miR-103a-3p, hsa-miR-103b, hsa-miR-106b-5p, hsa-miR-107, hsa-miR-10a-5p, hsa-miR-1199-5p, hsa-miR-1206, hsa-miR-1245a, hsa-miR-1251-3p, hsa-miR-125b-2-3p, hsa-miR-125b-5p, hsa-miR-1271-3p, hsa-miR-1273h-5p,
hsa-miR-128-3p, hsa-miR-129-5p, hsa-miR-1301-3p, hsa-miR-1307-3p, hsa-miR-130b-5p, hsa-miR-134-5p, hsa-miR-142-3p, hsa-miR-146a-5p, hsa-miR-1470, hsa-miR-148b-3p, hsa-miR-155-5p, hsa-miR-15a-5p, hsa-miR-15b-5p, hsa-miR-16-5p, hsa-miR-17-5p, hsa-miR-1827, hsa-miR-183-3p, hsa-miR-183-5p, hsa-miR-1909-5p, hsa-miR-1910-3p, hsa-miR-192-5p, hsa-miR-195-5p, hsa-miR-19a-3p, hsa-miR-19b-3p, hsa-miR-200b-5p,
hsa-miR-202-3p, hsa-miR-202-5p, hsa-miR-203b-3p, hsa-miR-20a-5p, hsa-miR-20b-3p, hsa-miR-20b-5p, hsa-miR-21-5p, hsa-miR-2116-3p, hsa-miR-214-5p, hsa-miR-215-5p, hsa-miR-222-3p, hsa-miR-224-5p, hsa-miR-2277-5p, hsa-miR-25-3p, hsa-miR-3065-3p, hsa-miR-30b-3p, hsa-miR-30c-1-3p, hsa-miR-30c-2-3p, hsa-miR-3118, hsa-miR-3120-3p, hsa-miR-3122, hsa-miR-3127-3p, hsa-miR-3130-3p, hsa-miR-3145-5p, hsa-miR-3153,
hsa-miR-3156-5p, hsa-miR-3178, hsa-miR-3180, hsa-miR-3180-3p, hsa-miR-3189-3p, hsa-miR-3196, hsa-miR-32-5p, hsa-miR-320a-3p, hsa-miR-328-5p, hsa-miR-329-5p, hsa-miR-335-5p, hsa-miR-338-3p, hsa-miR-342-3p, hsa-miR-34b-3p, hsa-miR-3606-5p, hsa-miR-3613-3p, hsa-miR-3614-5p, hsa-miR-363-3p, hsa-miR-3658, hsa-miR-3663-5p, hsa-miR-367-3p, hsa-miR-3670, hsa-miR-3688-5p, hsa-miR-3689a-3p, hsa-miR-3689b-3p,
hsa-miR-3689c, hsa-miR-3689d, hsa-miR-369-3p, hsa-miR-3692-3p, hsa-miR-3714, hsa-miR-371a-5p, hsa-miR-371b-5p, hsa-miR-372-5p, hsa-miR-373-5p, hsa-miR-374a-5p, hsa-miR-374b-5p, hsa-miR-374c-3p, hsa-miR-375-3p, hsa-miR-376a-3p, hsa-miR-376b-3p, hsa-miR-377-5p, hsa-miR-378a-3p, hsa-miR-3910, hsa-miR-3912-5p, hsa-miR-3913-5p, hsa-miR-3922-5p, hsa-miR-3927-3p, hsa-miR-3929, hsa-miR-3940-3p, hsa-miR-3944-5p,
hsa-miR-410-3p, hsa-miR-424-5p, hsa-miR-425-5p, hsa-miR-4257, hsa-miR-4266, hsa-miR-4303, hsa-miR-4304, hsa-miR-4310, hsa-miR-4428, hsa-miR-4433a-5p, hsa-miR-4433b-5p, hsa-miR-4452, hsa-miR-4457, hsa-miR-4458, hsa-miR-4462, hsa-miR-4469, hsa-miR-4474-3p, hsa-miR-4478, hsa-miR-4491, hsa-miR-4500, hsa-miR-450a-1-3p, hsa-miR-450b-5p, hsa-miR-4511, hsa-miR-451b, hsa-miR-4524a-5p,
hsa-miR-4524b-5p, hsa-miR-4530, hsa-miR-4642, hsa-miR-4646-3p, hsa-miR-4649-3p, hsa-miR-4650-3p, hsa-miR-4657, hsa-miR-4660, hsa-miR-4662a-5p, hsa-miR-4667-3p, hsa-miR-4668-3p, hsa-miR-4668-5p, hsa-miR-4680-5p, hsa-miR-4695-5p, hsa-miR-4704-5p, hsa-miR-4706, hsa-miR-4716-5p, hsa-miR-4722-5p, hsa-miR-4732-3p, hsa-miR-4749-5p, hsa-miR-4753-3p, hsa-miR-4753-5p, hsa-miR-4763-5p, hsa-miR-4768-3p, hsa-miR-4775,
hsa-miR-4779, hsa-miR-4786-3p, hsa-miR-484, hsa-miR-485-5p, hsa-miR-487a-3p, hsa-miR-487b-3p, hsa-miR-487b-5p, hsa-miR-493-5p, hsa-miR-495-3p, hsa-miR-497-5p, hsa-miR-5007-5p, hsa-miR-500a-5p, hsa-miR-501-5p, hsa-miR-503-5p, hsa-miR-5047, hsa-miR-505-5p, hsa-miR-508-5p, hsa-miR-513b-5p, hsa-miR-513c-5p, hsa-miR-514b-5p, hsa-miR-5189-3p, hsa-miR-5192, hsa-miR-5196-3p, hsa-miR-519a-3p, hsa-miR-519b-3p,
hsa-miR-519c-3p, hsa-miR-519d-3p, hsa-miR-548an, hsa-miR-548b-3p, hsa-miR-550a-3-5p, hsa-miR-550a-5p, hsa-miR-5579-3p, hsa-miR-5589-3p, hsa-miR-564, hsa-miR-5688, hsa-miR-5690, hsa-miR-5692b, hsa-miR-5692c, hsa-miR-572, hsa-miR-5787, hsa-miR-590-3p, hsa-miR-605-3p, hsa-miR-6072, hsa-miR-6086, hsa-miR-6134, hsa-miR-615-3p, hsa-miR-616-5p, hsa-miR-634, hsa-miR-646, hsa-miR-6500-3p,
hsa-miR-6511a-5p, hsa-miR-6513-5p, hsa-miR-6514-3p, hsa-miR-653-5p, hsa-miR-655-3p, hsa-miR-665, hsa-miR-6731-5p, hsa-miR-6733-5p, hsa-miR-6739-5p, hsa-miR-6746-5p, hsa-miR-6749-3p, hsa-miR-6751-3p, hsa-miR-6756-3p, hsa-miR-6767-3p, hsa-miR-6768-3p, hsa-miR-6771-5p, hsa-miR-6777-5p, hsa-miR-6779-5p, hsa-miR-6780a-5p, hsa-miR-6788-5p, hsa-miR-6790-3p, hsa-miR-6804-3p, hsa-miR-6808-5p, hsa-miR-6811-3p, hsa-miR-6813-3p,
hsa-miR-6814-5p, hsa-miR-6816-5p, hsa-miR-6817-3p, hsa-miR-6821-3p, hsa-miR-6825-5p, hsa-miR-6831-5p, hsa-miR-6838-5p, hsa-miR-6840-3p, hsa-miR-6843-3p, hsa-miR-6847-5p, hsa-miR-6848-3p, hsa-miR-6851-5p, hsa-miR-6853-3p, hsa-miR-6871-3p, hsa-miR-6873-3p, hsa-miR-6878-5p, hsa-miR-6880-5p, hsa-miR-6884-5p, hsa-miR-6885-3p, hsa-miR-6885-5p, hsa-miR-6889-5p, hsa-miR-6890-3p, hsa-miR-6891-3p, hsa-miR-6893-5p, hsa-miR-7-1-3p,
hsa-miR-7-2-3p, hsa-miR-7106-5p, hsa-miR-7108-5p, hsa-miR-7110-3p, hsa-miR-7157-5p, hsa-miR-7158-3p, hsa-miR-7160-5p, hsa-miR-718, hsa-miR-765, hsa-miR-766-3p, hsa-miR-767-5p, hsa-miR-7847-3p, hsa-miR-7977, hsa-miR-8062, hsa-miR-8079, hsa-miR-8085, hsa-miR-887-5p, hsa-miR-891a-3p, hsa-miR-9-5p, hsa-miR-921, hsa-miR-92a-3p, hsa-miR-92b-3p, hsa-miR-93-5p, hsa-miR-940, hsa-miR-95-5p,
hsa-miR-98-5p
